respiratory chain complex III
Drosophila melanogaster, Gene Ontology annotations

A protein complex that transfers electrons from ubiquinol to cytochrome c and translocates two protons across a membrane. The complex contains a core structure of three catalytic subunits: cytochrome b, the Rieske iron sulfur protein (ISP), and cytochrome c1, which are arranged in an integral membrane-bound dimeric complex; additional subunits are present, and vary among different species.

Identifier: GO:0045275
Synonyms: complex III; cytochrome bc(1) complex; cytochrome bc1 complex; ubiquinol-cytochrome c oxidoreductase complex; ubiquinol-cytochrome-c reductase complex
Parent terms: is a cytochrome complex; is a respiratory chain complex; is a transmembrane transporter complex; is a oxidoreductase complex
Aspect: cellular component
Evidence codes: IBA biological aspect of ancestor; IDA direct assay; IEA electronic annotation; ISS sequence or structural similarity; NAS non-traceable author statement

Genes annotated directly (14):
- Cyt-c1 (Cytochrome c1): part of, NAS PMID:15693940; NAS PMID:18315839; ISS
- Cyt-c1L (Cytochrome c1-like): part of, NAS PMID:15693940; ISS
- mt:Cyt-b (mitochondrial Cytochrome b): part of, NAS PMID:15693940; IEA; IBA
- ox (oxen): part of, NAS PMID:15693940; NAS PMID:18315839; IEA; ISS; 1 more
- RFeSP (Rieske iron-sulfur protein): part of, NAS PMID:15693940; NAS PMID:18315839; ISS; IBA
- UQCR-11 (Ubiquinol-cytochrome c reductase 11 kDa subunit): part of, NAS PMID:15693940; NAS PMID:18315839; ISS; IBA
- UQCR-11L (Ubiquinol-cytochrome c reductase 11 kDa subunit-like): part of, NAS PMID:15693940; ISS; IBA
- UQCR-14 (Ubiquinol-cytochrome c reductase 14 kDa subunit): part of, NAS PMID:15693940; NAS PMID:18315839; IEA; ISS; 1 more
- UQCR-14L (Ubiquinol-cytochrome c reductase 14 kDa subunit-like): part of, NAS PMID:15693940; IEA; ISS; IBA
- UQCR-6.4 (Ubiquinol-cytochrome c reductase 6.4 kDa subunit): part of, NAS PMID:15693940; NAS PMID:18315839
- UQCR-6.4L (Ubiquinol-cytochrome c reductase 6.4 kDa subunit-like): part of, NAS PMID:15693940
- UQCR-C1 (Ubiquinol-cytochrome c reductase core protein 1): part of, NAS PMID:15693940; NAS PMID:18315839; ISS
- UQCR-C2 (Ubiquinol-cytochrome c reductase core protein 2): part of, NAS PMID:15693940; NAS PMID:18315839; IDA PMID:34386730; ISS; 1 more
- UQCR-Q (Ubiquinol-cytochrome c reductase ubiquinone-binding protein): part of, NAS PMID:15693940; NAS PMID:18315839; IEA; ISS; 1 more
